Organism: Gallus gallus
Source: Gene Ontology annotations
Aspect: molecular function
Evidence codes: IBA biological aspect of ancestor; IEA electronic annotation

Genes annotated directly (4):
- HSD17B10: enables, IEA
- HSD17B2: enables, IBA; IEA
- LOC121106449: enables, IBA; IEA
- LOC121106941 (estradiol 17-beta-dehydrogenase 8-like): enables, IEA

GO term: testosterone dehydrogenase (NAD+) activity
Catalysis of the reaction: testosterone + NAD+ = androst-4-ene-3,17-dione + NADH.
Identifier: GO:0047035
Synonyms: testosterone 17-beta-dehydrogenase (NAD+) activity; testosterone 17b-dehydrogenase activity
Parent terms: is a 17-beta-hydroxysteroid dehydrogenase (NAD+) activity
